Transcription factor: KDM6B (lysine demethylase 6B) (part 1 of 3)
Species: Homo sapiens
Database: TFLink, small- and large-scale evidence

Targets (9827):
A1BG, AAAS, AACS, AAMDC, AAMP, AANAT, AAR2, AARS1, AARS2, AARSD1, AASDH, ABAT, ABCA1, ABCA2, ABCA5, ABCA7, ABCB10, ABCB6, ABCB7, ABCB8, ABCB9, ABCC11, ABCC4, ABCC5, ABCC8,
ABCD1, ABCD3, ABCD4, ABCF2, ABCF3, ABCG4, ABHD1, ABHD10, ABHD11, ABHD12, ABHD12B, ABHD13, ABHD14A, ABHD14A-ACY1, ABHD14B, ABHD15, ABHD17A, ABHD17B, ABHD18, ABHD3, ABHD6, ABI1, ABI2, ABITRAM, ABL1,
ABL2, ABLIM3, ABR, ABT1, ABTB1, ABTB2, ABTB3, ACAA1, ACAA2, ACACA, ACAD10, ACAD11, ACAD8, ACADS, ACADSB, ACADVL, ACAP2, ACAP3, ACAT1, ACAT2, ACBD3, ACBD4, ACBD5, ACBD6, ACBD7,
ACCS, ACD, ACE, ACER1, ACER2, ACHE, ACKR2, ACLY, ACO1, ACOT11, ACOT13, ACOT7, ACOT8, ACOX1, ACOX3, ACP1, ACP2, ACP5, ACP6, ACSF2, ACSF3, ACSL3, ACSL6, ACTA2, ACTB,
ACTG1, ACTL8, ACTN1, ACTN3, ACTN4, ACTR10, ACTR1A, ACTR1B, ACTR2, ACTR3, ACTR3B, ACTR5, ACTR8, ACVR1, ACVR2A, ACY1, ACYP1, ADAD1, ADAM10, ADAM11, ADAM15, ADAM17, ADAM19, ADAM2, ADAM22,
ADAM29, ADAM33, ADAM9, ADAMTS14, ADAMTS15, ADAMTS17, ADAMTS19, ADAMTS20, ADAMTS3, ADAMTS5, ADAMTSL2, ADAMTSL4, ADAMTSL5, ADAP2, ADAR, ADARB1, ADAT1, ADAT2, ADAT3, ADCK1, ADCK5, ADCY1, ADCY3, ADCY4, ADCY5,
ADCY6, ADCY7, ADCY9, ADCYAP1, ADD1, ADD2, ADGRA3, ADGRB1, ADGRB2, ADGRD1, ADGRE2, ADGRE3, ADGRE5, ADGRG1, ADGRG6, ADGRL1, ADGRV1, ADH5, ADHFE1, ADI1, ADISSP, ADM, ADM2, ADNP, ADO,
ADORA2A, ADORA2B, ADPRM, ADPRS, ADRA1D, ADRA2A, ADRA2B, ADRB1, ADRM1, ADSL, ADSS1, ADSS2, AEBP1, AEBP2, AEN, AFAP1L2, AFDN, AFF1, AFF4, AFG1L, AFG2A, AFG3L2, AFMID, AFTPH, AGA,
AGAP2, AGAP3, AGBL2, AGBL5, AGFG1, AGFG2, AGGF1, AGK, AGL, AGMAT, AGO2, AGO3, AGPAT1, AGPAT2, AGPAT3, AGPAT5, AGPS, AGRN, AGTPBP1, AGTRAP, AHCTF1, AHCY, AHCYL1, AHCYL2, AHI1,
AHRR, AHSA1, AHSA2P, AIDA, AIF1, AIG1, AIMP1, AIMP2, AIPL1, AIRE, AIRIM, AJM1, AJUBA, AK1, AK2, AK6, AK7, AK8, AK9, AKAP1, AKAP10, AKAP11, AKAP12, AKAP13, AKAP19,
AKAP5, AKAP7, AKAP8, AKAP9, AKIP1, AKIRIN1, AKIRIN2, AKR1B1, AKR1D1, AKR7A2, AKT1, AKT1S1, AKT2, ALAD, ALAS1, ALCAM, ALDH18A1, ALDH1B1, ALDH2, ALDH3B1, ALDH3B2, ALDH6A1, ALDH9A1, ALDOA, ALG1,
ALG11, ALG12, ALG13, ALG2, ALG3, ALG5, ALG6, ALG8, ALG9, ALKAL1, ALKAL2, ALKBH2, ALKBH3, ALKBH4, ALKBH5, ALKBH6, ALKBH7, ALMS1, ALOX12B, ALOXE3, ALPG, ALS2, ALS2CL, ALYREF, AMACR,
AMDHD1, AMDHD2, AMER3, AMFR, AMIGO2, AMIGO3, AMMECR1L, AMN, AMN1, AMPD3, AMZ2, ANAPC10, ANAPC11, ANAPC16, ANAPC2, ANAPC4, ANAPC5, ANAPC7, ANG, ANGEL1, ANGPTL6, ANGPTL8, ANHX, ANKDD1A, ANKDD1B,
ANKFY1, ANKH, ANKHD1, ANKHD1-EIF4EBP3, ANKIB1, ANKLE1, ANKLE2, ANKMY1, ANKMY2, ANKRA2, ANKRD10, ANKRD11, ANKRD12, ANKRD13B, ANKRD13C-DT, ANKRD13D, ANKRD16, ANKRD17, ANKRD18A, ANKRD23, ANKRD24, ANKRD28, ANKRD31, ANKRD33B, ANKRD34B,
ANKRD35, ANKRD36B, ANKRD37, ANKRD39, ANKRD40, ANKRD44, ANKRD46, ANKRD49, ANKRD50, ANKRD52, ANKRD54, ANKRD6, ANKRD60, ANKRD62, ANKRD63, ANKRD7, ANKRD9, ANKS1A, ANKS3, ANKUB1, ANKZF1, ANLN, ANO5, ANO6, ANO8,
ANO9, ANP32A, ANP32B, ANP32E, ANTKMT, ANTXRL, ANXA11, ANXA2R, ANXA4, ANXA5, ANXA6, ANXA7, AOPEP, AP1AR, AP1G1, AP1S1, AP1S3, AP2A1, AP2A2, AP2S1, AP3B1, AP3B2, AP3D1, AP3M1, AP3M2,
AP4B1, AP4E1, AP4M1, AP5B1, AP5M1, AP5S1, AP5Z1, APAF1, APBA1, APBA3, APBB1, APBB1IP, APBB2, APBB3, APC, APC2, APCDD1, APEH, APEX1, APEX2, APIP, APLF, APLP1, APLP2, APMAP,
APOA1, APOBEC2, APOBEC3D, APOE, APOLD1, APOM, APOO, APP, APPBP2, APPL1, APPL2, APRT, APTX, AQP1, AQP3, AQP5, AQP6, AQR, ARAP1, ARAP2, ARB2A, ARCN1, AREG, ARF1, ARF3,
ARF5, ARF6, ARFGAP1, ARFGAP2, ARFGEF1, ARFGEF2, ARFIP1, ARFRP1, ARG2, ARGLU1, ARHGAP1, ARHGAP10, ARHGAP12, ARHGAP17, ARHGAP18, ARHGAP21, ARHGAP22, ARHGAP24, ARHGAP25, ARHGAP26, ARHGAP27, ARHGAP29, ARHGAP30, ARHGAP31, ARHGAP32,
ARHGAP39, ARHGAP4, ARHGAP40, ARHGAP45, ARHGAP8, ARHGDIA, ARHGEF1, ARHGEF16, ARHGEF17, ARHGEF18, ARHGEF2, ARHGEF25, ARHGEF3, ARHGEF37, ARHGEF39, ARHGEF40, ARHGEF7, ARID1A, ARID1B, ARID2, ARID3A, ARID3B, ARID3C, ARID5A, ARIH1,
ARIH2, ARIH2OS, ARK2N, ARL14EP, ARL15, ARL16, ARL2, ARL2-SNX15, ARL2BP, ARL3, ARL4A, ARL4C, ARL4D, ARL5B, ARL6, ARL6IP1, ARL6IP6, ARL8A, ARL8B, ARMC10, ARMC2, ARMC3, ARMC5, ARMC7, ARMCX2,
ARMH1, ARMH3, ARMH4, ARNT, ARPC1A, ARPC1B, ARPC2, ARPC4, ARPC4-TTLL3, ARPC5, ARPC5L, ARPIN, ARPIN-AP3S2, ARPP19, ARPP21, ARRB2, ARRDC1, ARRDC2, ARRDC3, ARSG, ARSK, ART5, ARV1, ARVCF, ARX,
AS3MT, ASAP1, ASAP2, ASAP3, ASB1, ASB13, ASB6, ASCC2, ASCC3, ASF1B, ASGR1, ASH1L, ASH2L, ASIC1, ASIC3, ASIC4, ASL, ASNS, ASPA, ASPDH, ASPH, ASPHD1, ASPHD2, ASPM, ASPNAT,
ASPSCR1, ASRGL1, ASTE1, ASTL, ASTN2, ASXL1, ASXL2, ASXL3, ASZ1, ATAD1, ATAD2, ATAD2B, ATAD3A, ATAD3B, ATAD3C, ATAD5, ATAT1, ATF1, ATF2, ATF4, ATF5, ATF7, ATF7-NPFF, ATF7IP, ATG10,
ATG12, ATG13, ATG14, ATG16L2, ATG2A, ATG2B, ATG4B, ATG4D, ATG5, ATG7, ATG9A, ATL1, ATL2, ATM, ATN1, ATOH1, ATOSB, ATOX1, ATP10D, ATP11A, ATP13A1, ATP13A4, ATP1A1, ATP1A3, ATP2A2,
ATP2A3, ATP2B1, ATP2C2, ATP4A, ATP4B, ATP5F1A, ATP5F1B, ATP5F1C, ATP5F1D, ATP5F1E, ATP5IF1, ATP5MC2, ATP5MC3, ATP5ME, ATP5MF-PTCD1, ATP5MG, ATP5MK, ATP5PB, ATP5PD, ATP5PF, ATP6AP1L, ATP6V0A1, ATP6V0A2, ATP6V0A4, ATP6V0C,
ATP6V0D1, ATP6V1A, ATP6V1B1, ATP6V1B2, ATP6V1C2, ATP6V1D, ATP6V1E2, ATP6V1G1, ATP6V1H, ATP7A, ATP7B, ATP8A2, ATP8B1, ATP8B3, ATP9B, ATPAF2, ATR, ATRAID, ATRIP, ATRN, ATRNL1, ATXN1, ATXN10, ATXN1L, ATXN2,
ATXN2L, ATXN7, ATXN7L1, ATXN7L2, ATXN7L3, ATXN7L3B, AUNIP, AUP1, AURKB, AUTS2, AVEN, AVL9, AVPI1, AVPR1A, AVPR1B, AVPR2, AXIN1, AXIN2, AZI2, AZIN1, B3GALNT1, B3GALNT2, B3GALT4, B3GALT6, B3GAT1,
B3GAT3, B3GLCT, B3GNT2, B3GNT4, B3GNT7, B3GNT8, B4GALNT1, B4GALNT3, B4GALNT4, B4GALT1, B4GALT4, B4GALT5, B4GALT6, B4GALT7, B4GAT1, B9D1, B9D2, BACE2, BACH2, BAD, BAG2, BAG3, BAG4, BAG5, BAG6,
BAHCC1, BAHD1, BAIAP2, BAIAP3, BAMBI, BANF1, BANP, BAP1, BAP18, BARD1, BARHL1, BARX1, BARX2, BATF3, BAX, BAZ1A, BAZ1B, BBIP1, BBLN, BBOF1, BBS1, BBS10, BBS12, BBS4, BBS7,
BBS9, BBX, BCAP29, BCAP31, BCAR1, BCAR3, BCAS4, BCAT2, BCCIP, BCDIN3D, BCKDHB, BCKDK, BCL10, BCL11A, BCL11B, BCL2, BCL2L1, BCL2L11, BCL2L12, BCL2L13, BCL2L2, BCL3, BCL6, BCL6B, BCL7A,
BCL7B, BCL7C, BCL9, BCL9L, BCLAF1, BCOR, BDNF, BDP1, BEAN1, BECN1, BEND3, BEND5, BEND6, BEST2, BET1, BET1L, BEX3, BEX4, BFSP1, BHLHA15, BHLHA9, BHLHE23, BHLHE40, BHLHE41, BHMT,
BICC1, BICD1, BICD2, BICDL1, BICDL2, BICRA, BICRAL, BIK, BIN1, BIN3, BIRC2, BIRC5, BIRC6, BIRC7, BIVM, BKGD, BLM, BLMH, BLOC1S1, BLOC1S2, BLOC1S3, BLOC1S4, BLOC1S5, BLOC1S5-TXNDC5, BLOC1S6,
BLTP2, BLTP3B, BLVRA, BMI1, BMP1, BMP2K, BMP4, BMP6, BMP7, BMP8A, BMPER, BMPR1A, BMPR1B, BMPR2, BMS1, BNC2, BNIP1, BNIP3, BNIP3L, BOC, BOD1, BOD1L1, BOD1L2, BOLA1, BOLA3,
BOLL, BOP1, BORA, BORCS5, BORCS8, BPI, BPIFB1, BPIFB3, BPIFB4, BPIFB6, BPNT2, BPTF, BRAF, BRAP, BRAT1, BRCA2, BRD1, BRD10, BRD2, BRD3, BRD3OS, BRD4, BRD9, BRDT, BRF1,
BRF2, BRI3, BRICD5, BRINP2, BRINP3, BRIX1, BRK1, BRME1, BRMS1, BRPF1, BRPF3, BRSK1, BRSK2, BRWD1, BRWD3, BSCL2, BSN, BSND, BTAF1, BTBD1, BTBD10, BTBD16, BTBD19, BTBD2, BTBD3,
BTBD6, BTBD7, BTD, BTF3L4, BTG2, BTG4, BTN2A2, BTRC, BUB1, BUB1B, BUD13, BUD23, BUD31, BYSL, BZW2, C10orf143, C10orf67, C11orf21, C11orf24, C11orf68, C11orf71, C11orf91, C11orf96, C11orf97, C11orf98,
C12orf42, C12orf43, C12orf57, C12orf60, C13orf46, C14orf39, C14orf93, C15orf40, C15orf61, C15orf62, C16orf86, C16orf90, C16orf95, C17orf100, C17orf107, C17orf113, C17orf67, C17orf75, C18orf21, C18orf32, C18orf54, C18orf63, C19orf12, C19orf25, C19orf38,
C19orf44, C19orf47, C19orf48P, C19orf67, C19orf73, C1GALT1C1, C1orf146, C1orf159, C1orf167, C1orf174, C1orf198, C1orf21, C1orf210, C1orf232, C1orf35, C1orf50, C1orf52, C1orf53, C1orf56, C1orf74, C1orf87, C1QBP, C1QL1, C1QL4, C1QTNF12,
C1QTNF2, C1QTNF6, C1QTNF8, C2, C20orf96, C21orf58, C21orf91, C22orf23, C22orf46P, C2CD2, C2CD2L, C2CD3, C2CD4B, C2CD5, C2orf15, C2orf42, C2orf68, C2orf69, C2orf76, C2orf81, C2orf92, C3, C3orf38, C3orf52, C3orf62,
C3orf70, C3orf80, C3orf85, C4orf33, C4orf36, C4orf46, C4orf50, C5orf24, C5orf34, C5orf52, C5orf63, C6orf120, C6orf132, C6orf47, C6orf62, C7orf57, C8G, C8orf33, C8orf34, C8orf44, C8orf76, C8orf82, C8orf88, C9orf40, C9orf78,
C9orf85, CA11, CA13, CA2, CA7, CA8, CA9, CAAP1, CAB39, CAB39L, CABIN1, CABLES1, CABLES2, CABP1, CABP7, CABYR, CACFD1, CACHD1, CACNA1B, CACNA1C, CACNA1G, CACNA1H, CACNA1S, CACNA2D3, CACNB1,
CACNG2, CACTIN, CACUL1, CACYBP, CAD, CADM4, CADPS2, CAGE1, CALB1, CALB2, CALCA, CALCB, CALCOCO1, CALCOCO2, CALCR, CALD1, CALHM2, CALHM6, CALM1, CALM2, CALM3, CALML4, CALML5, CALR, CALR3,
CALU, CALY, CAMK1D, CAMK2D, CAMK2G, CAMK2N1, CAMK2N2, CAMKK2, CAMKMT, CAMKV, CAMLG, CAMSAP1, CAMSAP2, CAMSAP3, CAMTA1, CAMTA2, CANT1, CANX, CAP1, CAPG, CAPN1, CAPN10, CAPN12, CAPN14, CAPN5,
CAPN7, CAPNS1, CAPRIN1, CAPRIN2, CAPS, CAPS2, CAPZA1, CAPZB, CARD19, CARD8, CARD9, CARHSP1, CARINH, CARM1, CARMIL1, CARMIL2, CARMIL3, CARNMT1, CARS2, CASKIN1, CASKIN2, CASP2, CASP3, CASP6, CASP9,
CASTOR1, CASTOR3P, CASZ1, CAT, CATIP, CATSPERD, CATSPERE, CATSPERG, CATSPERZ, CAV2, CBARP, CBFA2T3, CBFB, CBL, CBLC, CBLL1, CBLN2, CBLN3, CBR1, CBR3, CBR4, CBX1, CBX2, CBX3, CBX4,
CBX5, CBX6, CBX7, CBX8, CBY1, CC2D1A, CC2D1B, CC2D2B, CCBE1, CCDC102A, CCDC102B, CCDC106, CCDC107, CCDC110, CCDC112, CCDC12, CCDC121, CCDC122, CCDC124, CCDC125, CCDC126, CCDC127, CCDC13, CCDC134, CCDC136,
CCDC137, CCDC138, CCDC14, CCDC146, CCDC148, CCDC150, CCDC154, CCDC157, CCDC159, CCDC171, CCDC175, CCDC177, CCDC18, CCDC180, CCDC186, CCDC194, CCDC24, CCDC25, CCDC3, CCDC30, CCDC33, CCDC34, CCDC38, CCDC40, CCDC42,
CCDC43, CCDC57, CCDC59, CCDC6, CCDC61, CCDC62, CCDC63, CCDC66, CCDC68, CCDC69, CCDC7, CCDC71, CCDC71L, CCDC77, CCDC78, CCDC82, CCDC83, CCDC85A, CCDC85B, CCDC85C, CCDC86, CCDC87, CCDC88A, CCDC88B, CCDC88C,
CCDC90B, CCDC91, CCDC92, CCDC97, CCER1, CCER2, CCKBR, CCL27, CCM2, CCM2L, CCN2, CCN5, CCND1, CCND2, CCND3, CCNE1, CCNE2, CCNF, CCNG2, CCNI, CCNI2, CCNJ, CCNJL, CCNK, CCNL1,
CCNL2, CCNO, CCNT1, CCNT2, CCNY, CCP110, CCS, CCSER1, CCSER2, CCT3, CCT5, CCT6A, CCT6B, CCT7, CCT8, CD151, CD164L2, CD19, CD1D, CD200, CD24, CD248, CD274, CD2AP, CD2BP2,
CD300A, CD300LG, CD320, CD40, CD55, CD58, CD59, CD6, CD63, CD68, CD7, CD72, CD79B, CD81, CD83, CD8A, CD99L2, CDC123, CDC14B, CDC16, CDC20, CDC20B, CDC25A, CDC25B, CDC25C,
CDC26, CDC34, CDC37, CDC37L1, CDC40, CDC42, CDC42BPA, CDC42BPG, CDC42EP2, CDC42EP4, CDC42SE1, CDC42SE2, CDC45, CDC50A, CDC7, CDC73, CDCA2, CDCA3, CDCA4, CDCA5, CDCA7L, CDCA8, CDH1, CDH15, CDH16,
CDH18, CDH24, CDH4, CDHR2, CDHR3, CDIN1, CDIP1, CDIPT, CDK11A, CDK11B, CDK12, CDK13, CDK20, CDK2AP2, CDK3, CDK4, CDK5, CDK5R1, CDK5RAP1, CDK6, CDK7, CDK8, CDK9, CDKL1, CDKL2,
CDKL3, CDKN2AIP, CDKN2C, CDKN2D, CDKN3, CDNF, CDR2, CDR2L, CDS1, CDS2, CDT1, CDV3, CDX1, CDYL, CEACAM5, CEACAM7, CEBPB, CEBPG, CEBPZ, CEBPZOS, CECR2, CELF1, CELF2, CELF4, CELF5,
CELF6, CELSR1, CELSR2, CELSR3, CEMIP, CEMP1, CENATAC, CEND1, CENPA, CENPB, CENPBD1P, CENPC, CENPE, CENPF, CENPH, CENPI, CENPL, CENPN, CENPO, CENPQ, CENPS, CENPU, CENPW, CEP104, CEP112,
CEP120, CEP126, CEP131, CEP135, CEP15, CEP164, CEP170, CEP170B, CEP19, CEP192, CEP250, CEP290, CEP295, CEP350, CEP41, CEP43, CEP55, CEP57, CEP57L1, CEP63, CEP68, CEP76, CEP78, CEP83, CEP95,
CERCAM, CERK, CERS1, CERS2, CERS5, CERS6, CES2, CETN3, CFAP144, CFAP157, CFAP184, CFAP20, CFAP206, CFAP20DC, CFAP263, CFAP276, CFAP298, CFAP298-TCP10L, CFAP300, CFAP410, CFAP418, CFAP44, CFAP46, CFAP52, CFAP53,
CFAP54, CFAP57, CFAP58, CFAP61, CFAP68, CFAP69, CFAP73, CFAP74, CFAP77, CFAP96, CFAP97D1, CFAP99, CFL2, CGB7, CGGBP1, CGRRF1, CH25H, CHAF1A, CHAF1B, CHAMP1, CHAT, CHCHD1, CHCHD2, CHCHD3, CHCHD4,
CHCHD6, CHCT1, CHD1, CHD1L, CHD2, CHD6, CHD7, CHD8, CHD9, CHERP, CHFR, CHGB, CHIC2, CHIT1, CHKA, CHKB-CPT1B, CHLSN, CHML, CHMP1A, CHMP1B, CHMP2A, CHMP2B, CHMP3, CHMP4B, CHMP4C,
CHMP5, CHMP6, CHN1, CHN2, CHP1, CHPF, CHPF2, CHRAC1, CHRD, CHRDL2, CHRM3, CHRNA3, CHRNA5, CHRNA7, CHRNB1, CHRNB2, CHRNB4, CHST1, CHST10, CHST12, CHST14, CHST15, CHST2, CHST3, CHST5,
CHSY1, CHSY3, CHTF18, CHTF8, CHUK, CIAO1, CIAO2A, CIAO2B, CIAO3, CIAPIN1, CIB1, CIB2, CIC, CIDEA, CIDEB, CIITA, CILK1, CILP2, CIMAP1D, CIMIP1, CIMIP2A, CIMIP2C, CIMIP5, CIMIP6, CINP,
CIPC, CIRBP, CIRSR, CISD1, CISD2, CISD3, CISH, CIT, CITED2, CIZ1, CKAP2, CKAP2L, CKAP5, CKB, CKLF, CKLF-CMTM1, CKM, CKMT2, CKS2, CLASP1, CLASP2, CLASRP, CLBA1, CLCC1, CLCN2,
CLCN3, CLCN6, CLDN1, CLDN16, CLDN23, CLDN3, CLDN6, CLDN7, CLDN9, CLDND1, CLEC11A, CLEC16A, CLEC4F, CLIC1, CLIC3, CLIC4, CLIC6, CLINT1, CLIP1, CLIP2, CLIP4, CLK1, CLK2, CLK3, CLMB,
CLMN, CLN5, CLN6, CLOCK, CLP1, CLPB, CLPP, CLPS, CLPSL1, CLPTM1, CLPTM1L, CLPX, CLSPN, CLSTN1, CLSTN3, CLTA, CLTB, CLTC, CLTCL1, CLU, CLUH, CLUL1, CMAS, CMBL, CMC1,
CMIP, CMPK2, CMSS1, CMTM1, CMTM4, CMTM7, CMTM8, CMTR1, CMTR2, CNBD2, CNBP, CNDP1, CNDP2, CNEP1R1, CNGA1, CNGA4, CNIH1, CNIH2, CNIH3, CNIH4, CNKSR1, CNKSR3, CNN1, CNN2, CNN3,
CNNM2, CNNM3, CNOT1, CNOT10, CNOT11, CNOT12, CNOT2, CNOT4, CNOT6, CNOT6L, CNOT7, CNOT8, CNOT9, CNP, CNPPD1, CNPY2, CNPY4, CNR1, CNST, CNTD1, CNTFR, CNTLN, CNTN5, CNTRL, CNTROB,
COA3, COA4, COA5, COA6, COA7, COA8, COCH, COG1, COG2, COG3, COG4, COG6, COG7, COG8, COIL, COL11A1, COL13A1, COL14A1, COL16A1, COL18A1, COL1A2, COL20A1, COL21A1, COL22A1, COL23A1,
COL24A1, COL25A1, COL27A1, COL2A1, COL4A2, COL4A3, COL4A4, COL5A3, COL6A2, COL8A1, COL8A2, COL9A2, COL9A3, COLEC12, COLGALT1, COMMD1, COMMD10, COMMD2, COMMD3, COMMD3-BMI1, COMMD4, COMMD6, COMMD8, COMMD9, COMT,
COMTD1, COP1, COPB1, COPE, COPG1, COPG2, COPS4, COPS6, COPS7A, COPS7B, COPS8, COPS9, COPZ1, COPZ2, COQ10B, COQ5, COQ7, COQ8B, COQ9, CORO1B, CORO1C, CORO2A, CORO2B, CORO6, CORO7,
COTL1, COX10, COX14, COX15, COX18, COX19, COX20, COX4I2, COX5A, COX5B, COX6A2, COX6B2, COX6C, COX7A2L, COXFA4, COXFA4L3, CPA1, CPA5, CPAP, CPD, CPEB2, CPEB3, CPEB4, CPED1, CPLANE1,
CPLANE2, CPLX1, CPNE1, CPNE2, CPNE5, CPNE6, CPNE7, CPOX, CPPED1, CPQ, CPS1, CPSF1, CPSF2, CPSF3, CPSF4, CPSF6, CPSF7, CPT1A, CPT1C, CPT2, CPTP, CPVL, CR1, CR1L, CR2,
CRABP2, CRACDL, CRACR2B, CRADD, CRAMP1, CRBN, CREB1, CREB3, CREB3L4, CREBBP, CREBL2, CREBZF, CREG1, CREG2, CRELD1, CRELD2, CREM, CRIP1, CRIP2, CRIP3, CRIPAK, CRISP2, CRISPLD2, CRKL, CRLF1,
CRLF3, CRLS1, CRNKL1, CROCC, CROCC2, CROT, CRTAP, CRTC1, CRTC2, CRTC3, CRX, CRY1, CRYBA2, CRYBG2, CRYBG3, CRYGD, CRYM, CS, CSAD, CSE1L, CSGALNACT1, CSGALNACT2, CSKMT, CSMD3, CSNK1A1,
CSNK1D, CSNK1E, CSNK1G1, CSNK1G2, CSNK1G3, CSNK2A1, CSNK2A2, CSRNP1, CSRNP2, CSRP2, CST6, CST7, CSTB, CSTF3, CT62, CTAGE1, CTBP1, CTBP2, CTC1, CTCF, CTCFL, CTDNEP1, CTDP1, CTDSP1, CTDSP2,
CTDSPL, CTDSPL2, CTF1, CTH, CTHRC1, CTIF, CTNNA1, CTNNA2, CTNNAL1, CTNNB1, CTNNBL1, CTNND2, CTNS, CTPS1, CTR9, CTRB1, CTRB2, CTSC, CTSH, CTSV, CTSW, CTSZ, CTTN, CTTNBP2NL, CTU1,
CTU2, CTXN1, CTXN2, CUEDC1, CUEDC2, CUL1, CUL2, CUL3, CUL4A, CUL4B, CUL5, CUL7, CUL9, CUTC, CUX1, CWC22, CXADR, CXCL1, CXCL2, CXCL3, CXCL6, CXCR3, CXCR4, CXorf58, CXXC4,
CXXC5, CYB561, CYB561A3, CYB561D1, CYB561D2, CYB5A, CYB5D1, CYB5D2, CYB5R1, CYB5R3, CYB5R4, CYB5R5, CYBA, CYBC1, CYC1, CYCS, CYFIP2, CYLD, CYP1A1, CYP20A1, CYP26C1, CYP27A1, CYP2E1, CYP2F1, CYP2J2,
CYP2R1, CYP2U1, CYP2W1, CYP39A1, CYP46A1, CYP4F11, CYP4V2, CYREN, CYRIB, CYS1, CYSRT1, CYTH1, CYTH2, CYTH3, CYTH4, CYTL1, CZIB, D2HGDH, DAAM1, DAAM2, DAB1, DAB2IP, DACT1, DACT3, DAGLA,
DAGLB, DALRD3, DAO, DAP, DAPK2, DAPK3, DAPL1, DARS2, DAW1, DAZAP1, DAZL, DBF4, DBF4B, DBI, DBNDD1, DBNDD2, DBNL, DBP, DBX2, DCAF1, DCAF13, DCAF15, DCAF16, DCAF17, DCAF4,
DCAF5, DCAF6, DCAF7, DCAF8, DCAKD, DCBLD2, DCDC2, DCDC2C, DCK, DCLRE1A, DCLRE1B, DCP1A, DCP1B, DCP2, DCPH1, DCTD, DCTN1, DCTN3, DCTN5, DCTN6, DCTPP1, DCUN1D1, DCUN1D2, DCUN1D3, DCUN1D4,
DCUN1D5, DCXR, DDA1, DDB1, DDHD1, DDIAS, DDIT3, DDIT4, DDOST, DDR1, DDX17, DDX19A, DDX19B, DDX21, DDX23, DDX28, DDX31, DDX39B, DDX3X, DDX42, DDX43, DDX46, DDX49, DDX5, DDX50,
DDX51, DDX52, DDX54, DDX55, DDX56, DDX6, DDX60L, DEAF1, DECR1, DECR2, DEDD, DEF6, DEGS2, DEK, DELE1, DENND10, DENND11, DENND1A, DENND1B, DENND1C, DENND2B, DENND2D, DENND3, DENND4B, DENND5A,
DENND6A, DENND6B, DENR, DEPDC1, DEPDC1B, DEPDC4, DEPDC5, DEPDC7, DERA, DERL1, DERL2, DERPC, DESI1, DET1, DEUP1, DEXI, DFFA, DFFB, DGAT1, DGAT2, DGCR2, DGCR6L, DGCR8, DGKA, DGKE,
DGKG, DGKH, DGKI, DGKQ, DGKZ, DGLUCY, DHCR24, DHCR7, DHDDS, DHDH, DHFR, DHFR2, DHPS, DHRS1, DHRS12, DHRS13, DHRS2, DHRS3, DHRS4, DHRS4L2, DHTKD1, DHX15, DHX29, DHX30, DHX34,
DHX35, DHX36, DHX37, DHX40, DHX57, DHX58, DHX8, DIABLO, DIAPH1, DIDO1, DIMT1, DIO1, DIO3, DIP2A, DIP2B, DIPK1A, DIPK1B, DIPK2A, DIS3L2, DISP2, DISP3, DKKL1, DLEU1, DLEU7, DLG4,
DLG5, DLGAP2, DLGAP3, DLGAP4, DLGAP5, DLL1, DLL3, DLL4, DLST, DLX1, DLX2, DLX4, DLX5, DLX6, DMAC2L, DMAP1, DMBX1, DMGDH, DMKN, DMPK, DMRTA2, DMRTC2, DMTF1, DMTN, DMWD,
DMXL2, DNA2, DNAAF1, DNAAF10, DNAAF11, DNAAF2, DNAAF3, DNAAF5, DNAAF8, DNAAF9, DNAH1, DNAH10, DNAH11, DNAH17, DNAH2, DNAH7, DNAI1, DNAI4, DNAI7, DNAJA1, DNAJA2, DNAJA3, DNAJA4, DNAJB1, DNAJB11,
DNAJB14, DNAJB2, DNAJB4, DNAJB5, DNAJB9, DNAJC1, DNAJC10, DNAJC11, DNAJC13, DNAJC16, DNAJC17, DNAJC18, DNAJC21, DNAJC22, DNAJC24, DNAJC25, DNAJC25-GNG10, DNAJC27, DNAJC3, DNAJC30, DNAJC4, DNAJC5, DNAJC7, DNASE1, DNASE1L1,
DNASE1L2, DNER, DNHD1, DNLZ, DNM1, DNM1L, DNM2, DNM3, DNMBP, DNMT1, DNMT3A, DNMT3B, DNPEP, DNPH1, DNTTIP1, DNTTIP2, DOCK10, DOCK11, DOCK2, DOCK3, DOCK4, DOCK5, DOCK6, DOCK7, DOCK8,
DOCK9, DOK7, DOLK, DOLPP1, DONSON, DOP1A, DOP1B, DORIP1, DOT1L, DPAGT1, DPCD, DPF3, DPH1, DPH2, DPH3, DPH7, DPM1, DPM2, DPM3, DPP7, DPP8, DPP9, DPY19L1, DPY19L2, DPY19L3,
DPY19L4, DPY30, DPYS, DPYSL2, DPYSL3, DPYSL4, DPYSL5, DR1, DRAM1, DRAM2, DRAP1, DRAXIN, DRC10, DRC3, DRC4, DRC5, DRC9, DRD1, DRG1, DRG2, DSCAML1, DSCC1, DSE, DSG2, DSN1,
DST, DSTN, DSTYK, DTD1, DTD2, DTL, DTNB, DTNBP1, DTWD1, DTWD2, DTX1, DTX2, DTX3, DTX3L, DTX4, DTYMK, DUOX1, DUOXA1, DUOXA2, DUS1L, DUS4L, DUSP1, DUSP10, DUSP12, DUSP13B,
DUSP15, DUSP16, DUSP18, DUSP2, DUSP23, DUSP28, DUSP3, DUSP4, DUSP5, DUSP6, DUSP7, DUSP8, DVL1, DVL2, DVL3, DYDC1, DYNC1I1, DYNC1I2, DYNC1LI1, DYNC2H1, DYNC2I1, DYNC2I2, DYNLL1, DYNLT1, DYNLT2B,
DYRK1A, DYRK1B, DYRK2, DYRK3, DYRK4, DZANK1, DZIP1, DZIP3, E2F1, E2F2, E2F3, E2F4, E2F5, E2F6, E2F7, E2F8, E4F1, EAF2, EAPP, EARS2, EBF1, EBI3, EBNA1BP2, EBP, EBPL,
ECE1, ECE2, ECH1, ECHDC1, ECI1, ECI2, ECPAS, ECSIT, ECT2, ECT2L, EDARADD, EDC3, EDC4, EDEM1, EDEM2, EDEM3, EDF1, EDRF1, EEA1, EED, EEF1A1, EEF1A2, EEF1AKMT2, EEF1AKMT4, EEF1AKMT4-ECE2,
EEF1D, EEF1E1, EEF1E1-BLOC1S5, EEF2, EEF2K, EEFSEC, EEIG1, EEIG2, EEPD1, EFCAB10, EFCAB11, EFCAB12, EFCAB14, EFCAB6, EFCAB7, EFCC1, EFEMP2, EFHB, EFHC1, EFHD1, EFHD2, EFL1, EFNA1, EFNA2, EFNA4,
EFNA5, EFNB2, EFNB3, EFR3A, EFS, EGFLAM, EGFR, EGR1, EGR2, EGR3, EGR4, EHBP1L1, EHD1, EHD2, EHD3, EHD4, EHHADH, EHMT1, EI24, EID2B, EID3, EIF1, EIF1AD, EIF1B, EIF2A,
EIF2AK1, EIF2AK2, EIF2AK4, EIF2B1, EIF2B2, EIF2B3, EIF2B4, EIF2B5, EIF2D, EIF2S1, EIF3A, EIF3B, EIF3D, EIF3G, EIF3J, EIF3K, EIF3L, EIF3M, EIF4A1, EIF4A2, EIF4A3, EIF4E, EIF4E1B, EIF4E3, EIF4EBP1,
EIF4EBP2, EIF4EBP3, EIF4ENIF1, EIF4G1, EIF4G2, EIF4G3, EIF4H, EIF5A2, EIF5B, EIF6, EIPR1, ELAC1, ELAC2, ELAPOR1, ELAVL1, ELAVL2, ELAVL3, ELF1, ELF2, ELF4, ELFN2, ELK3, ELK4, ELL, ELL3,
ELMO3, ELMOD1, ELMOD2, ELOA, ELOB, ELOC, ELOVL1, ELOVL4, ELP1, ELP2, ELP5, ELP6, EMC1, EMC10, EMC2, EMC3, EMC4, EMC6, EMC8, EMC9, EMD, EME2, EMG1, EMID1, EMILIN2,
EML1, EML2, EML3, EML4, EML5, EML6, EMP2, EMSY, EMX2, EN1, EN2, ENAH, ENC1, ENDOD1, ENDOV, ENG, ENGASE, ENHO, ENKD1, ENKUR, ENO1, ENO2, ENO3, ENO4, ENOPH1,
ENOSF1, ENOX1, ENPP1, ENPP3, ENPP4, ENPP7, ENTPD2, ENTPD6, ENTPD7, ENTPD8, ENTR1, ENTREP3, ENY2, EOGT, EP300, EP400, EP400P1, EPB41, EPB41L1, EPB41L3, EPB41L4A, EPB41L4B, EPB41L5, EPC2, EPCAM,
EPG5, EPHA3, EPHA5, EPHB1, EPHB2, EPHB3, EPHB4, EPM2A, EPM2AIP1, EPN1, EPPK1, EPS15, EPS15L1, EPS8L1, EPSTI1, ERAP1, ERBB2, ERBB3, ERBIN, ERC1, ERCC3, ERCC4, ERCC5, ERCC6, ERCC8,
ERF, ERFE, ERFL, ERG28, ERGIC3, ERI2, ERICH5, ERICH6, ERLIN2, ERLN, ERMARD, ERMP1, ERN1, ERO1A, ERO1B, ERP29, ERP44, ERRFI1, ERVK3-1, ESAM, ESCO1, ESCO2, ESD, ESPL1, ESPN,
ESPNL, ESR1, ESR2, ESRP1, ESRP2, ESRRA, ESRRG, ESS2, ESYT1, ESYT2, ESYT3, ETAA1, ETF1, ETFA, ETFB, ETFBKMT, ETFDH, ETFRF1, ETHE1, ETNK1, ETNK2, ETNPPL, ETS1, ETV1, ETV3,
ETV4, ETV6, EVA1C, EVL, EWSR1, EXD1, EXD2, EXD3, EXO5, EXOC1, EXOC2, EXOC3, EXOC3L1, EXOC3L4, EXOC7, EXOC8, EXOSC1, EXOSC10, EXOSC3, EXOSC4, EXOSC6, EXOSC7, EXOSC8, EXT1, EXTL1,
EXTL2, EXTL3, EZH1, EZH2, EZR, F2R, F2RL3, F3, F5, F8, FA2H, FAABTP, FAAH, FAAP24, FABP5, FADD, FADS2, FADS3, FAF1, FAF2, FAHD1, FAHD2A, FAIM, FAM107B, FAM110A,
FAM111A, FAM114A2, FAM117A, FAM117B, FAM120A, FAM120A2P, FAM120AOS, FAM120B, FAM131A, FAM131C, FAM133A, FAM133B, FAM135B, FAM13A, FAM13B, FAM149B1, FAM151B, FAM161B, FAM162A, FAM163A, FAM168A, FAM169A, FAM171A2, FAM171B, FAM174C,
FAM178B, FAM184B, FAM187A, FAM193A, FAM193B, FAM204A, FAM20A, FAM20B, FAM216A, FAM217B, FAM219A, FAM219B, FAM220A, FAM221A, FAM221B, FAM222A, FAM222B, FAM227A, FAM227B, FAM228B, FAM229A, FAM234A, FAM237B, FAM241B, FAM24B,
FAM3C, FAM43A, FAM47E, FAM50B, FAM53A, FAM76A, FAM76B, FAM78A, FAM81A, FAM89A, FAM89B, FAM8A1, FAM91A1, FAN1, FANCA, FANCC, FANCD2, FANCE, FANCI, FANCL, FANCM, FAR1, FAR2, FARP1, FARP2,
FARS2, FARSA, FAS, FASN, FASTK, FASTKD2, FASTKD3, FASTKD4, FASTKD5, FAT1, FAT3, FAT4, FAU, FBF1, FBH1, FBL, FBLN5, FBN1, FBRS, FBRSL1, FBXL12, FBXL13, FBXL14, FBXL17, FBXL18,
FBXL19, FBXL20, FBXL3, FBXL4, FBXL5, FBXL7, FBXL8, FBXL9P, FBXO10, FBXO11, FBXO15, FBXO2, FBXO21, FBXO22, FBXO24, FBXO28, FBXO30, FBXO31, FBXO32, FBXO33, FBXO34, FBXO36, FBXO39, FBXO4, FBXO41,
FBXO42, FBXO43, FBXO44, FBXO45, FBXO46, FBXO48, FBXO5, FBXO6, FBXO7, FBXO9, FBXW2, FBXW4, FBXW5, FBXW7, FBXW8, FCHO2, FCHSD1, FCHSD2, FCSK, FDFT1, FDX2, FECH, FEM1A, FEM1B, FEM1C,
FEN1, FERD3L, FERMT1, FERMT3, FERRY3, FEV, FFAR4, FGD1, FGD3, FGD4, FGD6, FGF11, FGF14, FGF17, FGF18, FGF19, FGF2, FGF22, FGF9, FGFR1, FGFR1OP2, FGFR2, FGR, FHIP1B, FHIP2B,
FHIT, FHL1, FHL3, FHOD1, FHOD3, FIBCD1, FIBP, FICD, FIG4, FIGN, FIGNL2, FIMP1, FIP1L1, FIS1, FITM2, FIZ1, FJX1, FKBP10, FKBP11, FKBP14, FKBP1A, FKBP1B, FKBP1C, FKBP2, FKBP4,
FKBP7, FKBP8, FKBP9, FKRP, FKTN, FLCN, FLII, FLNA, FLNB, FLOT1, FLOT2, FLT3, FLT3LG, FLVCR1, FLVCR2, FLYWCH1, FLYWCH2, FMC1, FMN1, FMNL1, FMNL2, FMO5, FMR1, FMR1NB, FN3K,
FNBP1, FNBP1L, FNDC1, FNDC10, FNDC11, FNDC3B, FNDC4, FNDC8, FNIP1, FNIP2, FNTA, FNTB, FOLH1, FOS, FOSB, FOSL1, FOSL2, FOXA1, FOXA2, FOXA3, FOXB2, FOXC1, FOXD1, FOXD3, FOXE1,
FOXE3, FOXG1, FOXH1, FOXI1, FOXJ1, FOXJ2, FOXK2, FOXL3, FOXM1, FOXN1, FOXN2, FOXN3, FOXN4, FOXO1, FOXO3, FOXO6, FOXP1, FOXP2, FOXP4, FOXRED1, FOXRED2, FPGS, FPGT, FRA10AC1, FRAS1,
FRAT2, FREM3, FRG1, FRMD3, FRMD4B, FRMD5, FRMD6, FRMD8, FRS2, FRS3, FRY, FRZB, FSAF1, FSCN1, FSD1L, FSIP1, FSIP2, FST, FSTL3, FSTL5, FTCD, FTCDNL1, FTH1, FTL, FTMT,
FTO, FUBP1, FUCA1, FUOM, FUS, FUT4, FUT7, FUZ, FXN, FXR2, FXYD2, FXYD4, FXYD6, FXYD7, FYB2, FYCO1, FYN, FYRD1, FYTTD1, FZD1, FZD10, FZD2, FZD3, FZD4, FZD5,
FZD6, FZD7, FZD8, FZD9, FZR1, G0S2, G2E3, G3BP1, G3BP2, GAA, GAB1, GAB2, GABARAP, GABARAPL1, GABARAPL2, GABBR1, GABPA, GABPB1, GABRB1, GABRD, GABRG3, GAD2, GADD45B, GADD45G, GADD45GIP1,
GADL1, GAK, GAL3ST2, GAL3ST3, GAL3ST4, GALC, GALE, GALK1, GALK2, GALNS, GALNT1, GALNT10, GALNT11, GALNT12, GALNT13, GALNT17, GALNT18, GALNT2, GALNT4, GALNT7, GALR1, GALR2, GALT, GAMT, GAN,
GANAB, GAPDH, GAPDHS, GAPVD1, GAR1, GAREM1, GAREM2, GARIN5A, GARNL3, GARRE1, GARS1, GART, GAS1, GAS2, GAS2L1, GAS2L2, GAS2L3, GAS7, GATA3, GATA6, GATAD1, GATAD2A, GATB, GATC, GATD1,
GATM, GBA2, GBX2, GCA, GCAT, GCC1, GCDH, GCFC2, GCH1, GCHFR, GCKR, GCLM, GCM2, GCN1, GCSH, GDAP1, GDAP2, GDE1, GDF1, GDF10, GDF15, GDF5, GDF9, GDI1, GDPD1,
GDPD3, GDPD5, GDPGP1, GEM, GEMIN5, GEMIN6, GEMIN7, GEMIN8, GEN1, GET1, GET4, GFAP, GFER, GFI1B, GFM1, GFM2, GFOD1, GFOD2, GFPT1, GFPT2, GFRA1, GFRA3, GFY, GGA1, GGA3,
GGCT, GGCX, GGH, GGN, GGNBP2, GGPS1, GGT7, GGTLC1, GHITM, GHRHR, GID4, GID8, GIGYF2, GINS1, GINS3, GINS4, GIPC1, GIPC2, GIPR, GIT1, GIT2, GJA3, GJA4, GJB2, GJB3,
GJB5, GJB6, GJC1, GJC2, GJD3, GK, GK2, GK5, GKAP1, GLB1, GLB1L, GLCCI1, GLCE, GLDC, GLE1, GLG1, GLI1, GLI2, GLI3, GLI4, GLIPR1L1, GLIPR1L2, GLIS1, GLMN, GLO1,
GLOD4, GLP1R, GLRA3, GLRX3, GLRX5, GLS, GLS2, GLT8D1, GLT8D2, GLTP, GLTPD2, GLUD1, GLUL, GLYATL1, GLYR1, GMCL1, GMDS, GMEB2, GMFB, GMFG, GMIP, GMNN, GMPPB, GMPS, GNA11,
GNA13, GNA15, GNAI1, GNAI2, GNAI3, GNAL, GNAO1, GNAQ, GNAS, GNAT2, GNAZ, GNB1, GNB1L, GNB2, GNB4, GNE, GNG10, GNG11, GNG12, GNG13, GNG2, GNG3, GNG4, GNG5, GNG8,
GNL2, GNL3, GNLY, GNMT, GNPAT, GNPDA1, GNPDA2, GNPNAT1, GNPTAB, GNPTG, GNS, GOLGA2, GOLGA3, GOLGA4, GOLGA5, GOLGA7, GOLGA7B, GOLGA8A, GOLGB1, GOLIM4, GOLM1, GOLM2, GOLPH3, GON4L, GON7,
GOPC, GORASP2, GOSR2, GOT1, GOT2, GPAA1, GPAT3, GPATCH11, GPATCH2L, GPATCH8, GPBP1, GPC1, GPC2, GPC3, GPC5, GPCPD1, GPD2, GPER1, GPHN, GPLD1, GPN1, GPN2, GPN3, GPR101, GPR107
